Seesaw nystagmus
Homo sapiens, Human Phenotype Ontology gene annotations

Seesaw nystagmus is a type of pendular nystagmus where a half cycle consists of the elevation and intorsion of one eye, concurrently with the depression and extortion of the fellow eye. In the other half cycle, there is an inversion of the ocular movements.

Identifier: HP:0012044
Parent terms: is a Pendular nystagmus

Genes with this phenotype in their diseases (5):
- CLTCL1 (clathrin heavy chain like 1): Congenital insensitivity to pain with severe intellectual disability (ORPHA:453510, occasional)
- ATP1A2 (ATPase Na+/K+ transporting subunit alpha 2): Familial or sporadic hemiplegic migraine (ORPHA:569, occasional)
- SCN1A (sodium voltage-gated channel alpha subunit 1): Familial or sporadic hemiplegic migraine (ORPHA:569, occasional)
- PRRT2 (proline rich transmembrane protein 2): Familial or sporadic hemiplegic migraine (ORPHA:569, occasional)
- CACNA1A (calcium voltage-gated channel subunit alpha1 A): Familial or sporadic hemiplegic migraine (ORPHA:569, occasional)
